Organism: Mus musculus (genes given as human orthologs)
Source: Harmonizome
observed phenotypes of transgenic mice collected from mouse phenotyping studies

## biventricular, ambiguous atrioventricular connection
Genes: DNAH11, DNAH5

## absent pr interval
absence of the ECG segment representing the length of time between the beginning of atrial depolarization and the beginning of ventricular depolarization, measured by the interval from the beginning of the P wave to the beginning of the QRS complex (Mammalian Phenotype Ontology, MP_0010512)
Genes: TBX3

## kidney medulla hypoplasia
underdevelopment or reduced size, usually due to a reduced number of cells, of the inner portion of the kidney consisting of the renal pyramids (Mammalian Phenotype Ontology, MP_0003626)
Genes: ACE, PAX2, PTGS2

## increased heart rate variability
increased variation of beat-to-beat intervals of the heart that occurs in conjunction with the respiratory cycle (Mammalian Phenotype Ontology, MP_0003928)
Genes: AKAP10, ANK2, IGHMBP2, TBX3

## increased circulating transferrin level
elevated concentration in the blood of a plasma protein that reversibly binds and transports iron and other metal ions through the blood to the liver, spleen and bone marrow (Mammalian Phenotype Ontology, MP_0011893)
Genes: CP, GAST, SLC40A1

## aortic valve atresia
A congenital disorder of the aortic valve in which the orifice of the valve fails to develop. (Human Phenotype Ontology, HP_0010883)
Genes: CXCR4

## meibomian gland hypoplasia
underdevelopment or reduced size of the meibum-secreting modified lobulated sebaceous glands located at the rim of the eyelids inside the tarsal plate, usually due to a reduced number of cells (Mammalian Phenotype Ontology, MP_0013389)
Genes: TGFA, TWIST2

## decreased oviduct weight
reduction in the average weight of the tube through which the ova pass from the ovary to the uterus (Mammalian Phenotype Ontology, MP_0009066)
Genes: VGF

## abnormal pinna hair pigmentation
amount and distribution of yellow pigment (phaeomelanin) relative to black or brown pigment (eumelanin) is decreased or increased in hair located behind the ears when compared to control animal pigmentation (Mammalian Phenotype Ontology, MP_0009928)
Genes: ASIP, MC1R, SLC45A2

## prevertebral ganglia hyperplasia
overdevelopment or increased size, usually due to increased cell number, of the sympathetic ganglia located in front of the vertebral column and are associated with the major branches of the abdominal aorta; these include the celiac, aorticorenal, superior and inferior mesenteric ganglia (Mammalian Phenotype Ontology, MP_0001010)
Genes: NF1

## decreased lung tumor incidence
less than the expected number of neoplams in the lung, usually in the form of a distinct mass, in a specific population in a given time period (Mammalian Phenotype Ontology, MP_0010267)
Genes: KRAS, MET, TLR2

## abnormal inner hair cell kinocilium morphology
any structural anomaly of the nonmotile primary cilium that is found at the apical surface of inner hair cells (Mammalian Phenotype Ontology, MP_0011061)
Genes: CDH23, GRXCR1, IGF1R, MKKS, PCDH15

## abnormal ventral ectodermal ridge morphology
any structural anomaly of the morphologically distinct group of ectodermal cells that serves as an important signaling center in the mouse tail-bud following completion of gastrulation, and contains progenitor cells that contribute to the ventral midline ectoderm of the tail; ablation of the VER leads to defects in somitogenesis and tail elongation (Mammalian Phenotype Ontology, MP_0012713)
Genes: TBXT, WNT3A

## absent vertebrae
Genes: LRP6, MSGN1, SHH, TBXT

## absent anus
absence of the lower opening of the digestive tract (Mammalian Phenotype Ontology, MP_0008999)
Genes: DACT1, PCSK5, SESTD1, TBXT, WNT5A

## enlarged alveolar lamellar bodies
increased size of the specialized secretory organelles found in the cytoplasm of type II pneumocytes and involved in the synthesis, secretion, and reutilization of pulmonary surfactant (Mammalian Phenotype Ontology, MP_0010815)
Genes: HPS1, LYST, NPC1, RAB38, SFTPD

## abnormal enteric cholinergic neuron morphology
any structural anomaly of the neurons that utilize acetylcholine as a neurotransmitter and innervate the esophagus, stomach, small and large bowel (Mammalian Phenotype Ontology, MP_0001047)
Genes: GDNF

## increased leiomyoma incidence
greater than the expected number of a benign tumor derived from smooth (nonstriated) muscle, occurring in a specific population in a given time period (Mammalian Phenotype Ontology, MP_0003569)
Genes: HTATIP2, RINT1, TSC1

## abnormal oviduct epithelium motile cilium morphology
any structural anomaly of the multiple epithelial tiny, motile hair-like projections, which have a variable arrangement of axonemal microtubules, contains molecular motors, and beat with a characteristic whip-like pattern that promote transport of fluids and other cells across the epithelium of the oviduct (Mammalian Phenotype Ontology, MP_0011644)
Genes: FOXJ1, KIF19

## increased left ventricle developed pressure
increase in the difference between left ventricular systolic and diastolic pressures (Mammalian Phenotype Ontology, MP_0003823)
Genes: BBC3, NOS2, TRPV1

## insensitivity to parathyroid hormone
no changes in calcium homeostasis in response to endogenous or exogenous hormone (Mammalian Phenotype Ontology, MP_0003497)
Genes: GNAS

## increased salivary gland mucosal cell number
greater than normal number of cells that form mucus in the salivary glands (Mammalian Phenotype Ontology, MP_0000617)
Genes: NKX3-1

## absent adrenal chromaffin cells
absence of the neuroendocrine cells of the medulla of the adrenal gland that are innervated by the splanchnic nerve and that are responsible for epinephrine and norepinephrine secretion (Mammalian Phenotype Ontology, MP_0008505)
Genes: CYP11A1

## abnormal accessory nerve morphology
any structural anomaly of the eleventh cranial nerve, which normally originates from neurons in the medulla and in the cervical spinal cord (Mammalian Phenotype Ontology, MP_0001075)
Genes: NEUROG1, NKX2-8, TBX1

## abnormal hypodermis muscle layer morphology
any structural anomaly of the skeletal muscle layer in the superficial fascia (Mammalian Phenotype Ontology, MP_0011157)
Genes: FGFR2, MPV17

## early eyelid opening
early average time for the first postnatal eye opening (Mammalian Phenotype Ontology, MP_0003153)
Genes: AADAT, CTNNB1, FREM1, GAB1, GPR37L1, INHBB

## decreased cellular sensitivity to oxidative stress
reduced incidence of cell death or enhanced production of reactive oxygen species after exposure to a variety of stress conditions including ionizing radiation, exposure to xenobiotics, inflammation, and phagocytosis (Mammalian Phenotype Ontology, MP_0008413)
Genes: PPIF, SHC1, UCP2

## abnormal interdigital cell death
change in the expected number of cells undergoing programmed cell death (apoptosis) in the autopod during development, precluding the sculpting of normal digits (Mammalian Phenotype Ontology, MP_0009874)
Genes: BHLHA9, FBN2, SFRP2, SMOC1

## sertoli cell hyperplasia
overdevelopment or increased size, usually due an increased number of cells of the seminiferous tubules that create the blood-testes barrier and enable spermatogenesis (Mammalian Phenotype Ontology, MP_0002776)
Genes: DMRT1, NR0B1

## abnormal neuronal stem cell morphology
any structural anomaly of an undifferentiated cell that originates from the neuroectoderm and has the capacity both to perpetually self-renew without differentiating and to generate multiple types of lineage-restricted progenitors (Mammalian Phenotype Ontology, MP_0012203)
Genes: FUT9, IGF2BP1


Collection: MPO Gene-Phenotype Associations
